Glycogen storage disease due to acid maltase deficiency, late-onset
Homo sapiens, Orphanet rare diseases and associated genes

A rare form of glycogen storage disease due to acid maltase deficiency characterized by excessive accumulation of glycogen in lysosomes most notably in skeletal muscle, leading to slowly progressive muscle weakness with walking disability and reduced respiratory function. The late-onset form includes all cases in which hypertrophic cardiomyopathy did not manifest or was not diagnosed at or under the age of 1 year, as well as all cases with symptom onset above the age of 1 year.

Identifier: ORPHA:420429
Parent terms: is a Glycogen storage disease due to acid maltase deficiency

Associated genes (1):
- GAA (alpha glucosidase): disease-causing germline mutation(s)
